Organism: Homo sapiens
Source: ChEA3, literature ChIP-seq library
Content: genes bound by the factor in one published ChIP-seq study

Putative targets (486):
DNASE1L3, SCARA5, CWH43, ZDHHC19, RBM38, ADAMTS6, AMBP, ODF1, ASB2, BICD1, PLEKHF1, MTFP1, FAM120A, SLC25A35, EFCC1, PRC1, FGF11, XPOT, SUSD1, NDUFV2, PTGS1, ONECUT3, NSG1, SCUBE3, EXPH5,
TRPV3, TLE4, RPLP1, TCEANC, NRAD1, MAL, TLK1, YWHAG, NQO2, NOL3, IGLL5, ULBP2, SH3BP5, GYG2P1, OSBPL3, MED29, MID1IP1, GRHPR, LRFN3, ZNF516, KCMF1, TNIP1, NR1I2, FGD2, SFXN5,
PPP4R1, SLC44A3, SPRY3, PLA2G2D, FOXK1, TADA1, ANO10, RREB1, PRPSAP2, TMCC1, CPNE4, SYT1, MIR548AD, MIER1, GRPR, RPS27A, MBP, YWHAZ, PRELID3A, ACTR3BP2, ST8SIA2, ITSN2, PAPSS1, FTX, TES,
ADRM1, COMMD9, CCDC91, CDYL, VCF1, MALAT1, CTIF, MTMR14, EMP2, NR2C2, NKAIN2, GPR161, APOO, AZIN1, LINC00273, OR9A4, SLC2A1, ACAP3, DNAJB6, NR1D1, KATNIP, SETD7, TNIP2, NCOA7, SLC35G1,
GTF2H1, UCN3, ITPR2, TUBA1C, SIGLEC17P, IRX2, ETV6, BID, ZGPAT, ASB8, TRIM9, MIR181C, MRTFA, MAML2, LAPTM5, RBMS3, STXBP5L, TKT, RC3H1, CLDND2, FRRS1, RCC2, SLC35H1, CEP85, GALNT2,
TM4SF20, CCT8L2, TMSB4X, TBC1D12, MGLL, CSF3, ZFAT, ABCC12, PLEKHF2, KCTD20, ANP32A, CHST15, KITLG, INPP4B, ZNG1B, ZNF438, LINC00299, SLC67A1-AS, RNF11, RABGGTB, ARHGAP25, LMO1, SMARCA4, KHDRBS3, DTHD1,
PALM2AKAP2, POLI, SNX18, MPDZ, FBXL17, PSMD6, ABLIM1, IPCEF1, ABHD2, SPSB1, STK3, MIR4669, TRAFD1, HSP90B3P, DUSP5, PLA2G6, SIAH2, MAPKAP1, KMT2B, PPIEL, SEMA6A, MEGF11, DLGAP1, ATL3, UBE2D2,
ATXN1, EXT2, TACC1, NEK1, FNBP1, PLCD1, SURF4, DRC8, ADAT2, ACTN4, CWC27, H2AC17, POLM, SPATS2, APPBP2, LRRK1, MIR4708, PFN1, ZFAND5, MIR200C, PGD, CDK17, IFT27, ARK2C, SCRN2,
SHROOM3, LPIN1, TXNDC11, MPEG1, BLTP3B, SEPHS1, DGKZ, STRBP, SRC, GABARAPL1, ATP2C1, DHX57, RPS3A, FAM53B, APOBEC3H, RNF139, CD274, CDV3, CCDC54, TGIF1, SPAG6, MAST2, CLECL1, SLC16A6, CHAF1B,
WNT7B, MESD, NLN, LAMTOR2, RBM14-RBM4, FNDC3B, PCNT, TMEM119, GJA3, ARID1B, CAMK2D, COL4A1, SZT2, MIR3689F, MCFD2, FTH1, MYO18B, ANKLE2, TBC1D22A, UBE3D, BLMH, AGO1, SMG6, ILDR1, RGS3,
COPS7A, ILDR2, ABHD4, SLC7A5, FRMD5, RAB33A, NR3C1, IDS, RPS6KA2, ALDOA, SYNJ2, CCDC90B, CARF, LHX2, TTYH1, AMOT, GRM1, DENND5A, CADM1, DCUN1D2, KAT6B, SLC12A8, MIR3178, PKIG, RBM47,
POR, EXOC2, ST3GAL2, PDE8A, SERPINB9P1, ENPP6, AAK1, BSN-DT, RAB31, MEIS3P1, SIPA1, PARN, IL12A, TMEFF2, MMP7, ZNF143, HEPH, GRIK4, AIMP2, STK10, NR2F2, ZNF365, SPHK2, RETREG1, ALDH3A1,
IRF1, PLEK, DCN, PNRC1, ACO1, SPARC, CORO2B, TESPA1, BLK, LHX1, G3BP1, COLEC12, LGALS3, ZNF746, NCAPD2, CCDC69, SFTA1P, HEXA, PLA2G4A, MVP, SLC35F3, VPREB1, RUNX1, SIK3, MIR4734,
AKR1D1, STON2, MIR3134, DEFB113, RBM27, DLGAP5, CBX6, EHBP1, IER5L, NMNAT2, ADAM22, DUSP1, ITPRIP, ADAM17, ANKRD30BL, POU3F1, GRN, MIR622, TMC1, ALX1, MLN, CDCP1, GAPDH, ALS2, ABHD17C,
COL25A1, LRP12, TNFAIP3, XCL2, CAPNS1, B3GNT5, CTSC, FEM1B, SETX, CRIM1, GBA1, SFMBT2, SPEN, POMP, ELOVL1, WDR75, KCNN1, LHFPL2, DESI2, CDKN1A, TMSB15B, ANKRD46, METTL9, CABIN1, DUSP22,
IDE, VRK2, MIR365A, PSMD11, TMEM217, S1PR1, NENF, DCUN1D4, KCTD11, MIR4422, NFATC1, ZBTB38, DENND4A, KCNJ15, TALDO1, HPD, FERMT3, AURKB, MIR17HG, SPINK2, UBXN6, IRAK1, MT2A, FBXO43, GORASP2,
RNF213, KLHL31, GMDS, ALPK2, STAT1, BCL2L11, SDCCAG8, ZBTB46, LTO1, TMEM132D, KL, DNMT3L, PPP1R15B, KAT5, PHC3, SLC7A5P1, IRAG2, PVT1, PPP1R37, CBX4, BMP4, LRRN2, ST13P4, S1PR2, AKAP11,
GTF2A1, SKOR1, UBE2E2, EGFEM1P, DYRK1A, ASTN2, EEFSEC, IL1R2, SRRM1, CASC2, TNFAIP2, CELF2, DIP2A, ITGB8, CEP135, MYO1E, GTF2E2, COL8A1, CEP120, WDR81, PSMD4, RHOA, PFKP, ADGRB3, PIEZO1,
RPRM, BACH2, HCG22, MIR4483, RD3, NCOR2, NIN, CWC25, PLK3, MICU1, KIAA1217, CLLU1-AS1, DPY19L1P1, CYRIB, SGMS1, B4GALNT1, POGK, TINAG, RAD51B, HIBADH, CX3CR1, CDH5, GYPC, VTRNA1-2, SUB1,
ENTHD1, KIF3C, GSTA4, TSPAN17, NFE2L1, CDH6, SOD1, CCDC66, NRG3, PMS1, E2F2

Experiment (factor, PMID, method, cell type, species): NFE2L2 22581777 CHIPSEQ LYMPHOBLASTOID HUMAN
